# gga-miR-6701-3p

Organism: Gallus gallus
Source: miRDB v6.0
Method: targets predicted by MirTarget, scored from 50 to 100; a score above 80 is most likely real

Predicted targets, score 80 to 90 (723):
AADAT ABCC10 ABCC6 ABCG1 ABHD2 ABHD4 ABL1 ACE2 ACSL3 ADAM23 ADAMTS19 ADCK1 ADRA2C AFMID AGK AGPAT5 AK5 AKAP11 AKTIP ALDH3A2 ALKAL2 AMPH ANKEF1 ANKRD50 ANKRD55
ANTXR2 AP2A2 AP3S1 APOO ARAP2 ARHGAP10 ARHGAP20 ARHGAP21 ARL3 ARMH4 ARNTL ARPP21 ARVCF ASB10 ASB6 ASCL4 ASNS ATG3 ATIC ATP10D ATP13A3 ATP1B3 ATP6V1E1 ATP8A1 ATXN7L1
B3GNT2 B4GALT6 BCAT1 BCDIN3D BCL9 BCLAF3 BEND6 BICD1 BLM BMP2K BMP5 BPGM BRD9 BRINP3 BROX BTBD19 C11orf58 C12orf75 C1orf21 C2CD5 C2H9ORF30 C2orf69 C3H1ORF115 C3orf38 C5orf22
CA10 CA3 CALHM6 CALM1 CALML4 CAPN7 CASC4 CASD1 CBFA2T3 CCDC171 CCDC88A CCDC90B CCKAR CCL19 CCL20 CCN3 CCNE2 CCNJ CCNL1 CCNT2 CCR6 CCZ1 CD180 CD200R1B CD274
CD99 CDC23 CDC42EP3 CDK15 CDR2 CDS1 CENPJ CENPT CENPW CEP70 CEP97 CERK CETN2 CHD9 CHTF8 CKB CLCN1 CLCN5 CLDN16 CLDN34 CNEP1R1 CNOT6L CNTD1 COBL COG5
COL19A1 COL21A1 COMMD2 COPG2 CPE CPLX1 CPQ CPSF3 CPT1A CRIM1 CRYBA1 CTBS CTHRC1 CTSZ CTTNBP2 CUL1 CUL2 CUTC CXCL8 CYB5R2 CYSLTR2 CYYR1 DCK DCLRE1A DCP2
DCUN1D2 DGKB DGKQ DHRS7B DIAPH3 DLX5 DMGDH DMRT1 DNAJB6 DNAJC8 DPM1 DPY30 DPYD DSEL DUSP3 DYNC1H1 DYNC1LI2 DYRK3 EAF2 EBF1 EBF2 ECI2 EDARADD EDN1 EFCAB2
EIF2D EIF3H EIF4E ELOVL7 EMC2 EMP1 EPB41L1 ERBIN ERGIC2 ERLIN2 ERO1B ESD ESRP2 ETFBKMT ETNPPL EWSR1 EYA3 F2 FADS1 FAF1 FAIM FAM117B FAM124A FAM171A1 FAM210B
FAM49B FAM53B FAM81A FAM89A FAN1 FBP2 FBXL3 FBXO42 FBXO45 FDX1B FGA FHDC1 FHL5 FHOD3 FKBP5 FLI1 FNDC7 FOPNL FOXN2 FREM2 FST FSTL1 GAB1 GAB2 GALNT1
GATA3 GCLC GDA GDAP1 GFER GFOD2 GGA3 GLCCI1 GLP2R GLYCTK GNA12 GNE GNG5 GNL3 GPC4 GPI GPR146 GPR171 GPR22 GPR63 GPX7 GRIA2 GULP1 HBP1 HDGF
HEBP1 HECA HEPH HERPUD2 HESX1 HHIP HIBADH HKDC1 HMGN2P46 HNRNPA2B1 HNRNPD HOXC13 HPCAL1 HSF2 HSP90B1 HSPH1 HTT ID2 IDE IDS IFNGR2 IGBP1 IL20RA ILKAP IMPG1
IMPG2 INPP5K INTS10 IQSEC1 ISOC1 ITGBL1 ITM2B JAKMIP2 JAM2 KCNA6 KCNC1 KCNG4 KCNH5 KCNH8 KCNJ6 KCNJ8 KCNK10 KCNS2 KCTD12 KDM4C KIAA1217 KIAA1958 KIF18A KIF5C KLF13
KLF4 KLHL15 KLHL2 KLHL4 KLHL42 KMT5A KMT5B KNG1 LACTB LAG3 LARGE1 LARP4B LCOR LDLRAD1 LECT1 LGALS8 LIMCH1 LIN28A LIN7C LLGL1 LOC100857573 LOC101747500 LOC121106449 LOC396380 LOC415312
LOC417113 LOC417386 LOC418423 LOC419080 LOC420562 LOC420770 LOC421690 LOC770450 LPCAT1 LPGAT1 LPL LRAT LRATD1 LRP1B LRPPRC LRRC66 LRRC75A LRRTM2 LUC7L3 MACIR MAGI2 MAN1B1 MAN1C1 MAOB MAP1LC3A
MAP1LC3C MAP3K5 MAP3K7 MAPK12 MAPK14 MAPK4 MARCHF3 MARCHF8 MAST4 MAU2 MBNL3 MCM5 MCOLN2 ME1 MELTF MESDC2 METAP2 MFSD5 MGAT4B MGME1 MID1IP1 MINAR1 MIOS MOCOS MORC1
MOSPD2 MPP6 MRPL32 MRPL33 MRPS6 MSANTD4 MSRB3 MTA3 MTMR6 MTSS1 MUT MYD88 MYH15 MYNN MYO16 N4BP2 NALCN NANS NAT9 NAV2 NCAM2 NCAPD2 NCF4 NCOA7 NDC80
NDFIP2 NDUFA10 NDUFC2 NECTIN3 NEDD1 NFAT5 NIPAL2 NLN NOP14 NOP16 NPTN NRCAM NRP1 NRXN3 NSA2 NSUN7 NTAN1 NUBPL NUDT19 NUP50 OAZ1 OCA2 ODF2 OGDHL OLAH
OPA1 OPN4-1 ORC2 OSBPL9 PA2G4 PABPN1L PAICS PARD3B PARP1 PAX7 PAXIP1 PCDH20 PCNX1 PCTP PCYT1B PDCL PDE10A PDE4D PDE7B PDGFD PDZD8 PEX2 PEX5L PGGT1B PHC3
PHF6 PIAS1 PIGA PIGG PIGN PIK3C2G PIK3CG PIP4K2A PITX2 PJA2 PKP4 PLCE1 PLCXD2 PLCXD3 PLEKHG7 PLOD2 PLXDC2 PLXNA2 PMCH POC1A POLQ PPARG PPIL6 PPIP5K1 PPM1D
PPP1R36 PPP1R3B PPP3R1 PQLC1 PROX1 PRR16 PRRG1 PRTG PSAT1 PSMD3 PTCHD1 PTGFRN PTGS1 PTPN2 PTPN21 PURA QKI RAB21 RAB33B RAD51 RAD51B RALGPS2 RAP2A RAPGEF2 RB1CC1
RBM20 RBM22 RCAN2 RCHY1 RCN2 REG4B REPS2 RETREG3 REXO5 RGNL RGS13 RGS17 RHOT1 RNASEH1 RNASEH2B RNF38 ROBO2 RPE65 RPH3A RPIA RPL37 RPL7L1 RPL9 RPP40 RPS24
RPS6KB1 RPTOR RTN1 RTN4R RTN4RL1 S1PR3 SACK1B SAMD9L SAP30BP SARM1 SASS6 SAXO6 SCIN SCMH1 SCN3A SDHAF3 SEC23IP SEC24A SEC24D SELENOF SELENOI SETD2 SGIP1 SH3KBP1 SHCBP1
SHISA2 SHROOM2 SIMC1 SIPA1L2 SKP1 SLC10A7 SLC12A1 SLC13A4 SLC14A2 SLC18A2 SLC19A2 SLC1A1 SLC24A3 SLC24A4 SLC25A16 SLC25A19 SLC26A9 SLC2A11L4 SLC2A13 SLC35A3 SLC35A5 SLC38A2 SLC38A9 SLC44A5 SLC4A4
SLC6A2 SLC8A1 SLC8A3 SLTM SMAD5 SMG1 SMIM15 SMOX SMYD2 SPDL1 SPIN1 SPIN1L SPOCK3 SPPL2A SPTBN1 SPTLC1 SPTLC2 STAG1 STARD4 STAT4 STK26 STS STX7 SUSD6 SV2C
SVIL SVIP SYK SYNPO2 SYT14 SYT4 TACC3 TADA1 TAF9 TARS TASOR TATDN3 TBC1D5 TBR1 TBX2 TBX5 TCEB1 TCF3 TDO2 TEAD1 TENM2 TERF1 TESK2 THAP12 THEMIS
TIAL1 TIMM9 TIMP4 TIPIN TLCD4 TLL1 TM9SF3 TMCC3 TMEM108 TMEM121 TMEM131 TMEM136C TMEM144 TMEM14A TMEM163 TMEM169 TMEM170B TMEM201 TMEM55A TMEM60 TMEM65 TMPRSS4 TOLLIP TP53I3 TPD52L1
TPRA1 TPRKB TRABD TRAF6 TRAPPC13 TRAPPC2L TRAPPC6A TRERF1 TRHDE TRIAP1 TRIB2 TRIM13 TRIM2 TRIP12 TRMT1L TRMT9B TROVE2 TRPC5 TSTD1 TTC3 TTC8 TTLL1 TTYH3 UBAC1 UBE2D3
UBE2G2 UBE2N UBE2U UBE2W UBE3A UBN2 UBTD2 UFD1 ULK2 UNC5D UQCRB UVRAG VCF1 VEGFD VRK2 VWA3B WASF3 WDFY3 WDHD1 WDR1 WDR26 WDR44 WFIKKN2 WFS1 WIF1
WTIP XPOT XRN1 YDJC YWHAG ZADH2 ZAP1 ZBTB25 ZBTB43 ZCCHC4 ZDHHC15 ZDHHC6 ZFAND3 ZFR2 ZNF319 ZNF536 ZNF608 ZNF706 ZNF804B ZNF831 ZNHIT6 ZPBP1 ZYG11B

Predicted targets, score 90 to 100 (768):
GTPBP1, TUBGCP4, PTGS2, ZNF106, RLN3, TAFA2, CNTN5, BCL6, TMEFF1, PTPN13, YTHDF3, HS3ST3B1L, PACC1, OGFRL1, LARP6, RASL11AL, MORC4, SLC7A11, FLRT3, TMEM161B, ZC3H12C, PRELID3B, LMBRD1, SEMA3D, BMPR1B,
KLHL1, ATXN2, SIM1, VSTM2A, TOR2A, TNFRSF19, CAPZA2, CSMD3, CCSER1, USP15, BTF3L4, LOC107057175, C2orf49, SDR16C5, YIPF4, FA2H, HOOK1, ABCC9, OAT, PCDH7, VGLL3, SDR42E2B, ZZZ3, TMCC1, BECN1,
PTP4A1, SREK1, FBXL17, GPR107, INPP4B, ARHGAP42, LUM, RCAN1, TENM1, TMCO1, KCNK9, MAN1A2, GPD1L2, AEBP2, PUDP, HSF2BP, TRIP11, PNRC2, BEND2, OSBPL6, RAB40B, TAFA5, HEXB, COL11A1, ADRA1A,
PCDH18, WDR45B, VPS13A, ASXL3, CD47, CRISPLD1, FREM1, MLK4, NR5A2, GRB10, CLVS1, TENM3, KCNA5, GNG4, SUB1, DONSON, SLC31A1, LARP4, PIN1, TTPA, FRMD7, BAG3, FAM91A1, BACE2, SLC39A8,
TENT5A, ZC3H6, COL1A2, TGFB2, GABRD, EML6, SEC23B, MKL2, TMEM33, TFDP2, H6PD, BMPR1A, SEPHS1, CFLAR, PITPNM3, PCDH17, SH3GLB1, SATB1, PXDC1, MBTD1, SCT, GALNT7, NRXN1, MINA, PHF21A,
ATRN, STXBP6, RMDN2, NAPG, HEATR5A, CROT, HECTD2, PERPB, CHST10, ASIC2, NPAS2, TPK1, ANAPC10, SLC25A4, DNM3, ADGRL4, EDNRA, SLC35F5, UBR2, ZFHX3, PTPN14, LIN54, TMEM74, THAP1, PRDM5,
DPYSL2, NBEA, SLC39A10, ASCL3, NF1, BBLN, NCBP2, RGS9BP, RNF207, UBL3, KLF12, AUH, GLO1, CD44, KATNAL1, PPP1R9A, TAB3, NFXL1, PAIP2B, GABRA4, DDX17, CLINT1, TUBE1, WNK1, OPRM1,
NR2F1, TMEM215, KIAA2013, RERG, DLG2, CLNS1A, FGFR3, IER3IP1, IPO7, ELK4, PTN, SLITRK6, IGFBP7, MYPN, DICER1, LIN28B, JAZF1, DNAJC13, DCP1B, DCAF12L2, UBR3, RBMS3, ODC, MRPS14, ITPK1,
NDUFAF7, HDAC9, CLVS2, WWC2, MTMR7, IMPAD1, ATL2, ELP4, VPS13C, ZDHHC21, ONECUT1, PLXNA1, TOMM70, STXBP5, KIF2C, MANEA, GABRA1, CAB39, RBM27, ARSB, BPTF, DDI2, ZNF704, CACNB2, ADAMTS5,
ARIH2, PDIA5, ANP32E, SBF2, ATG4C, GPR12, MTHFD1L, RUFY2, GAS7, KLF7, ARL15, CMTM7, UGCG, STARD13, TRMT61A, OMG, CPLX2, BEND7, GNAZ, EPC2, NEURL1, NUDT4, CNST, DUSP12, GABRA2,
KCNJ13, SNX29, SSH1, RAB38, YIPF7, CLOCK, MINDY3, RBFOX1, SIAH1, MTAP, CREB5, SPIA3, YTHDC2, ACYP2, KMT2C, MTM1, MAML1, SKI, KBTBD3, CRLF3, CDC16, PARP9, IGSF10, DCN, SULF1,
GK5, YPEL1, KPNB1, LOC107056693, ANK3, ABHD3, NRG2, DIAPH2, ASXL2, CALN1, XKR4, MEF2A, GTSE1, SUGP1, TGFBI, BRD1, CEP57L1, NEXMIF, CELF4, KIAA0753, FGD5, FAM155A, WWC3, ZCCHC6, HIVEP3,
PTP4A2, AFTPH, FER, GPCPD1, CPEB4, NME7, RC3H1, EIF3A, VCAM1, RESF1, DOK6, FNDC3B, C5orf15, WDR7, SCN8A, IFFO2, CPEB2, BHLHE40, GAL, ZNF644, L3MBTL3, HPS3, LRRC8C, KCTD8, TOP1,
YRDC, POLR3G, TST, XYLT1, ATP9B, SNRPB2, USP6, ADAM10, VEGFC, CDH11, C6orf120, RABGAP1L, CCNB1, TRIM66, PCF11, GABRA5, RASSF6, BAG5, ARHGEF9, CBP2I1, DPH6, MIB1, F2R, TMSB15B, ADIPOR2,
NFATC3, MYO3B, KCNB2, SLX4IP, SERPINI1, GLRX5, VEGFRKDRL, UTRN, PAWR, PDCD6IP, RHOA, NSFL1C, FGF6, RHOBTB3, ANTXR1, EPHA5, ARL13B, HARS2, XG, RFX7, EVC2, ETFDH, COL5A2, PIBF1, CPNE4,
PRDM6, CCNY, NAALAD2, ETV1, RIT2, C8orf34, PRKX, CDK19, ZMAT3, KCNMA1, VPS26A, ERICH5, TPPP, SLCO5A1, TBC1D31, ALB, CGGBP1, SYTL5, EGFR, RELL1, SLBP, ITGB8, INIP, CDH9, TNRC6C,
NEBL, KLHL32, GRM5, MICU2, CSTF3, TRAPPC8, ELAVL2, FGD4, SOX5, RBM26, CDCA2, PPP4R4, ANKRD6, BCL11A, LAMA4, USP1, INCENP, ADGRL2, SUMO1, LYPD6, KIAA0513, MYCT1, PSD3, TMEM132B, THSD7A,
KIF5B, HSPA12A, CREB3L1, UPF1, RUNX1T1, LOC107050964, NIPA1, NETO2, ZBTB20, CABLES1, CFAP43, SDCCAG8, DHCR7, NPY, ATAD2B, FGD3, LHX9, RASSF9, LGR5, GRM8, SAMD8, KAT6A, LRIG3, FRA10AC1, HCFC2,
SRP54, PGS1, XKR6, CHAC1, HOOK3, SFRP4, PI4K2B, PHKB, ARHGEF38, GRM4, EP300, RBM23, TRMT13, LRCH2, FAM198B, PLPPR5, PPEF2, NXNL2, NTRK2, CDH18, BET1, TRIM3, TFAP2B, ANLN, BRCC3,
SYNM, TNPO1, PAPD5, CREB1, MEIS1, GFRAL, TTC39C, ENOX1, SCN9A, DNAAF10, SGCB, IKBIP, PCK1, PHYHIPL, GDE1, ATG5, DCLK2, CDC14B, SEC63, HOXD3, SLITRK4, PRDX3, AKAP6, HAPLN1, RIMS2,
SYNE3, IFRD1, NINJ1, AHSA2, BNIP3, MKX, HDX, MARK1, VSNL1, LDB3, CHD1W, MXI1, CCSER2, GOLGA5, WDR33, STON2, MBIP, BMPR2, PDIA6, CUL3, ATRNL1, HECW1, TSNARE1, MSI2, MLLT3,
CREBL2, TCP11, RNF216, NKAIN4, SCYL2, GPR17, BAZ1B, SLC1A3, TSNAX, HOXA11, SGMS2, RIC1, PTAR1, CDC40, TRPC4AP, DCDC2, FGF12, RADX, CD36, PLPPR4, NUP58, MACC1, COL9A3, CAMK2G, CSMD1,
TMPO, SESTD1, JAK2, DACH1, USP46, XPO1, ZDHHC2, SPATS2L, STAG2, TFB1M, SLC26A1, TSHZ3, GABPA, RPS6KA6, TMEM196, NAF1, SLIT3, LYVE1, TMEM181, TMC1, DNM1L, BICC1, GRK5, DOLK, BDNF,
LEMD2, YWHAH, NR2C2, NLGN1, NPR3, SACS, TP53BP1, HECW2, CHRAC1, WWTR1, PLG, RAD23B, INHBA, DKK2, AVEN, SPG20, ZNF148, CNKSR2, SSR1, TERF2, RRP36, PDZRN4, NMNAT1, AHR1A, NFATC1,
MPST, CDH8, GAD2, KLF6, ATF7IP, OSBPL3, KDM6A, HACD2, NFIB, KCNT2, NAALADL2, TOX2, FAR1, GALNT2, FAM126B, LRRTM1, LOC100859276, LOC771552, DUSP27, SLF1, E2F5, TOX3, LOC422051, PLS3, EML4,
ECD, JPH1, DCLK1, PP2D1, USPL1, HTATSF1, TSHZ1, MEGF11, WDR70, LOC101751418, SACK1H, MICU3, C16orf52, ZNF131, RPS6, LONRF3, GNAT2, RUNDC3B, GNS, IFT70A, RNF19A, SLC24A1, DUT, TUBGCP3, AOX1,
HMGCS1, RDH14, CTSS, TFAP2A, MAP4K3, SEL1L, ISCA1, CORO2B, DENND4C, KAT6B, WDR61, FAM126A, FAHD1, CTSL2, PCSK2, MALSU1, PDS5B, CLTC, PCDH11X, RNF180, STXBP3, KCTD10, FBXO11, SURF4, EPHB2,
CXXC5, PCDH9, JARID2, BUD31, ARHGEF6, MYORGL, HDLBP, PDLIM3, TAF3, PRRX1, COL9A1, PAIP1, PTBP3, CDV3, GUCY1A2, MAFK, TBC1D15, MAN2A1, ADAMTS6, NT5DC1, CADM2, MYO1B, MTPAP, SNTG1, OXCT1,
ATP2A2, SGMS1, PTPRT, B9D1, GPBP1L1, HOMER2, ZCCHC24, PIK3R1, SDC2, CFAP57, SUN1, CREBRF, PNN, NDP, SOHO1, GABRG2, SALL3, NEURL1B, CNOT6, ADPRM, TMEM135, EMP2, NEUROG2, LRP6, FGFR1OP2,
NHS, HSD3B7L, AHI1, BMP3, MYCN, TBL1XR1, PHF21B, COL6A3, LOC107050459, NTS, SUV39H2, SF3A3, FIGN, PDHA2, ACBD5, SAYSD1, RAF1, FOXC2, DPP4, GALK1, NWD2, JAG2, FLRT2, FUT9, BCL7A,
IRX2, HADH, ARHGAP5, CTNND2, MTDH, TRMT10B, METTL23, MGA, DMXL1, DDX3X, LOC422426, EPHA6, SETBP1, ANKS1B, SET, LIPI, ITGB3BP, ASB5

Transcript models since retired from RefSeq, score 80 or more (1100):
NM_001030605, XM_001231540, XM_003641409, XM_003641410, XM_003641852, XM_003642394, XM_003642655, XM_003642990, XM_003642995, XM_004934531, XM_004934543, XM_004935074, XM_004935284, XM_004935286, XM_004935307, XM_004935338, XM_004935725, XM_004936544, XM_004936550, XM_004936566, XM_004936666, XM_004936919, XM_004937195, XM_004937253, XM_004937311,
XM_004937516, XM_004937703, XM_004937706, XM_004937722, XM_004937723, XM_004937725, XM_004937731, XM_004938021, XM_004938143, XM_004938330, XM_004938334, XM_004938336, XM_004938345, XM_004938428, XM_004938467, XM_004938611, XM_004938613, XM_004938750, XM_004938751, XM_004938814, XM_004938815, XM_004939307, XM_004939495, XM_004939499, XM_004939640,
XM_004939641, XM_004939692, XM_004939727, XM_004939768, XM_004940143, XM_004940192, XM_004940221, XM_004940324, XM_004940450, XM_004940500, XM_004940501, XM_004940502, XM_004940505, XM_004940506, XM_004940510, XM_004940702, XM_004940785, XM_004940867, XM_004940878, XM_004940879, XM_004940880, XM_004940884, XM_004941321, XM_004941738, XM_004941932,
XM_004941933, XM_004941945, XM_004942018, XM_004942573, XM_004942659, XM_004942964, XM_004942982, XM_004943311, XM_004943327, XM_004943989, XM_004944483, XM_004944723, XM_004944816, XM_004945071, XM_004945079, XM_004945336, XM_004945338, XM_004945340, XM_004945565, XM_004945607, XM_004946111, XM_004946370, XM_004946741, XM_004946986, XM_004946990,
XM_004946993, XM_004947639, XM_004947640, XM_004947641, XM_004949105, XM_004949108, XM_004949235, XM_004949386, XM_004949695, XM_004949811, XM_015273506, XM_015273517, XM_015273531, XM_015274066, XM_015274067, XM_015274086, XM_015274672, XM_015275131, XM_015275146, XM_015275147, XM_015275148, XM_015275149, XM_015275159, XM_015275161, XM_015275164,
XM_015275168, XM_015275169, XM_015275434, XM_015275435, XM_015275439, XM_015275530, XM_015275538, XM_015275581, XM_015275618, XM_015275780, XM_015275811, XM_015275812, XM_015275814, XM_015275834, XM_015275846, XM_015275891, XM_015275904, XM_015275946, XM_015275987, XM_015276045, XM_015276115, XM_015276116, XM_015276129, XM_015276130, XM_015276131,
XM_015276132, XM_015276134, XM_015276139, XM_015276140, XM_015276141, XM_015276143, XM_015276144, XM_015276145, XM_015276148, XM_015276149, XM_015276152, XM_015276182, XM_015276183, XM_015276311, XM_015276312, XM_015276313, XM_015276314, XM_015276333, XM_015276358, XM_015276398, XM_015276399, XM_015276420, XM_015276499, XM_015276500, XM_015276501,
XM_015276502, XM_015276503, XM_015276578, XM_015276619, XM_015276826, XM_015276882, XM_015276888, XM_015276889, XM_015276890, XM_015276891, XM_015276892, XM_015276893, XM_015276970, XM_015277030, XM_015277235, XM_015277237, XM_015277328, XM_015277329, XM_015277387, XM_015277519, XM_015277523, XM_015277524, XM_015277530, XM_015277566, XM_015277567,
XM_015277572, XM_015277592, XM_015277604, XM_015277630, XM_015277684, XM_015277714, XM_015277735, XM_015277828, XM_015277838, XM_015277897, XM_015277899, XM_015277946, XM_015278017, XM_015278020, XM_015278054, XM_015278055, XM_015278056, XM_015278058, XM_015278073, XM_015278087, XM_015278116, XM_015278173, XM_015278174, XM_015278175, XM_015278176,
XM_015278177, XM_015278178, XM_015278179, XM_015278182, XM_015278183, XM_015278191, XM_015278214, XM_015278243, XM_015278281, XM_015278297, XM_015278298, XM_015278325, XM_015278446, XM_015278447, XM_015278448, XM_015278496, XM_015278509, XM_015278513, XM_015278514, XM_015278515, XM_015278518, XM_015278520, XM_015278532, XM_015278533, XM_015278649,
XM_015278826, XM_015278884, XM_015278893, XM_015278903, XM_015278910, XM_015278922, XM_015278958, XM_015278973, XM_015278981, XM_015279011, XM_015279225, XM_015279343, XM_015279350, XM_015279361, XM_015279396, XM_015279424, XM_015279473, XM_015279474, XM_015279477, XM_015279485, XM_015279488, XM_015279525, XM_015279578, XM_015279600, XM_015279789,
XM_015279794, XM_015279796, XM_015279875, XM_015279884, XM_015279885, XM_015279889, XM_015279900, XM_015279986, XM_015280008, XM_015280060, XM_015280061, XM_015280077, XM_015280079, XM_015280081, XM_015280082, XM_015280105, XM_015280137, XM_015280138, XM_015280140, XM_015280152, XM_015280154, XM_015280157, XM_015280165, XM_015280166, XM_015280167,
XM_015280168, XM_015280169, XM_015280175, XM_015280177, XM_015280178, XM_015280179, XM_015280180, XM_015280182, XM_015280196, XM_015280202, XM_015280228, XM_015280240, XM_015280269, XM_015280293, XM_015280371, XM_015280387, XM_015280420, XM_015280436, XM_015280480, XM_015280488, XM_015280493, XM_015280494, XM_015280515, XM_015280580, XM_015280597,
XM_015280683, XM_015280698, XM_015280706, XM_015280736, XM_015280741, XM_015280803, XM_015280804, XM_015280805, XM_015280806, XM_015280807, XM_015280850, XM_015281161, XM_015281222, XM_015281223, XM_015281224, XM_015281226, XM_015281227, XM_015281228, XM_015281229, XM_015281230, XM_015281255, XM_015281274, XM_015281278, XM_015281279, XM_015281308,
XM_015281320, XM_015281327, XM_015281331, XM_015281336, XM_015281364, XM_015281412, XM_015281413, XM_015281416, XM_015281417, XM_015281423, XM_015281424, XM_015281426, XM_015281427, XM_015281434, XM_015281439, XM_015281443, XM_015281532, XM_015281617, XM_015281619, XM_015281620, XM_015281621, XM_015281665, XM_015281666, XM_015281700, XM_015281701,
XM_015281707, XM_015281708, XM_015281709, XM_015281711, XM_015281712, XM_015281713, XM_015281714, XM_015281716, XM_015281717, XM_015281831, XM_015281832, XM_015281833, XM_015281836, XM_015281838, XM_015281844, XM_015281845, XM_015281846, XM_015281867, XM_015281876, XM_015281877, XM_015281879, XM_015281920, XM_015281921, XM_015281926, XM_015281927,
XM_015281988, XM_015281989, XM_015281992, XM_015281993, XM_015282028, XM_015282030, XM_015282033, XM_015282141, XM_015282211, XM_015282263, XM_015282315, XM_015282317, XM_015282318, XM_015282319, XM_015282353, XM_015282354, XM_015282357, XM_015282360, XM_015282378, XM_015282469, XM_015282470, XM_015282481, XM_015282482, XM_015282541, XM_015282543,
XM_015282582, XM_015282600, XM_015282611, XM_015282612, XM_015282613, XM_015282770, XM_015282771, XM_015282776, XM_015282785, XM_015282958, XM_015282969, XM_015282980, XM_015282981, XM_015282982, XM_015283312, XM_015283381, XM_015283382, XM_015283438, XM_015283439, XM_015283441, XM_015283442, XM_015283443, XM_015283444, XM_015283445, XM_015283446,
XM_015283447, XM_015283448, XM_015283449, XM_015283450, XM_015283465, XM_015283467, XM_015283475, XM_015283478, XM_015283492, XM_015283569, XM_015283570, XM_015283571, XM_015283621, XM_015283757, XM_015283795, XM_015283854, XM_015283857, XM_015283859, XM_015283860, XM_015283863, XM_015283870, XM_015283899, XM_015283900, XM_015283921, XM_015283950,
XM_015283951, XM_015284052, XM_015284057, XM_015284118, XM_015284132, XM_015284133, XM_015284134, XM_015284135, XM_015284136, XM_015284174, XM_015284212, XM_015284216, XM_015284279, XM_015284306, XM_015284307, XM_015284308, XM_015284394, XM_015284396, XM_015284397, XM_015284398, XM_015284514, XM_015284515, XM_015284526, XM_015284534, XM_015284535,
XM_015284536, XM_015284677, XM_015284681, XM_015284687, XM_015284688, XM_015284689, XM_015284690, XM_015284697, XM_015284699, XM_015284704, XM_015284705, XM_015284710, XM_015284711, XM_015284714, XM_015284716, XM_015284723, XM_015284730, XM_015284736, XM_015284737, XM_015284806, XM_015284824, XM_015284825, XM_015284937, XM_015284938, XM_015284939,
XM_015284940, XM_015284941, XM_015284942, XM_015284946, XM_015284947, XM_015284948, XM_015284958, XM_015284968, XM_015285099, XM_015285109, XM_015285110, XM_015285152, XM_015285153, XM_015285154, XM_015285272, XM_015285321, XM_015285322, XM_015285323, XM_015285324, XM_015285325, XM_015285326, XM_015285327, XM_015285328, XM_015285351, XM_015285352,
XM_015285356, XM_015285396, XM_015285434, XM_015285473, XM_015285474, XM_015285476, XM_015285483, XM_015285552, XM_015285631, XM_015285640, XM_015285679, XM_015285680, XM_015285681, XM_015286149, XM_015286151, XM_015286152, XM_015286154, XM_015286157, XM_015286166, XM_015286167, XM_015286168, XM_015286169, XM_015286330, XM_015286331, XM_015286333,
XM_015286335, XM_015286360, XM_015286383, XM_015286384, XM_015286433, XM_015286434, XM_015286457, XM_015286512, XM_015286513, XM_015286613, XM_015286614, XM_015286616, XM_015286644, XM_015286645, XM_015286646, XM_015286647, XM_015286649, XM_015286650, XM_015286651, XM_015286795, XM_015286823, XM_015286976, XM_015286977, XM_015287081, XM_015287082,
XM_015287083, XM_015287084, XM_015287106, XM_015287107, XM_015287164, XM_015287200, XM_015287202, XM_015287207, XM_015287271, XM_015287339, XM_015287355, XM_015287408, XM_015287409, XM_015287410, XM_015287411, XM_015287413, XM_015287415, XM_015287416, XM_015287417, XM_015287418, XM_015287421, XM_015287423, XM_015287424, XM_015287426, XM_015287427,
XM_015287428, XM_015287429, XM_015287430, XM_015287440, XM_015287441, XM_015287475, XM_015287500, XM_015287552, XM_015287553, XM_015287554, XM_015287594, XM_015287628, XM_015287629, XM_015287762, XM_015287771, XM_015287779, XM_015287963, XM_015287964, XM_015287966, XM_015287969, XM_015287974, XM_015287980, XM_015287981, XM_015287982, XM_015287983,
XM_015287984, XM_015287985, XM_015287987, XM_015287988, XM_015287990, XM_015287991, XM_015287999, XM_015288066, XM_015288072, XM_015288147, XM_015288148, XM_015288150, XM_015288151, XM_015288153, XM_015288155, XM_015288156, XM_015288157, XM_015288164, XM_015288169, XM_015288175, XM_015288177, XM_015288180, XM_015288190, XM_015288302, XM_015288303,
XM_015288304, XM_015288306, XM_015288307, XM_015288308, XM_015288309, XM_015288310, XM_015288311, XM_015288313, XM_015288317, XM_015288323, XM_015288379, XM_015288380, XM_015288381, XM_015288382, XM_015288384, XM_015288597, XM_015288648, XM_015288651, XM_015288658, XM_015288694, XM_015288696, XM_015288709, XM_015288715, XM_015288716, XM_015288794,
XM_015288799, XM_015288805, XM_015288813, XM_015288829, XM_015288982, XM_015288984, XM_015289202, XM_015289203, XM_015289365, XM_015289372, XM_015289373, XM_015289410, XM_015289414, XM_015289425, XM_015289427, XM_015289428, XM_015289465, XM_015289467, XM_015289468, XM_015289473, XM_015289475, XM_015289478, XM_015289479, XM_015289489, XM_015289564,
XM_015289586, XM_015289589, XM_015289592, XM_015289621, XM_015289630, XM_015289636, XM_015289637, XM_015289677, XM_015289678, XM_015289679, XM_015289726, XM_015289788, XM_015289820, XM_015289832, XM_015289870, XM_015289871, XM_015289938, XM_015289949, XM_015289950, XM_015289953, XM_015289967, XM_015290136, XM_015290139, XM_015290140, XM_015290143,
XM_015290144, XM_015290145, XM_015290147, XM_015290204, XM_015290218, XM_015290225, XM_015290240, XM_015290252, XM_015290266, XM_015290287, XM_015290300, XM_015290301, XM_015290302, XM_015290375, XM_015290532, XM_015290534, XM_015290535, XM_015290536, XM_015290537, XM_015290538, XM_015290539, XM_015290540, XM_015290541, XM_015290619, XM_015290629,
XM_015290666, XM_015290667, XM_015290668, XM_015290669, XM_015290670, XM_015290671, XM_015290672, XM_015290673, XM_015290674, XM_015290677, XM_015290678, XM_015290680, XM_015290681, XM_015290684, XM_015290685, XM_015290742, XM_015290817, XM_015290845, XM_015290847, XM_015290848, XM_015290852, XM_015290853, XM_015290912, XM_015290913, XM_015290914,
XM_015290967, XM_015291008, XM_015291102, XM_015291103, XM_015291104, XM_015291105, XM_015291107, XM_015291110, XM_015291111, XM_015291112, XM_015291203, XM_015291290, XM_015291310, XM_015291396, XM_015291398, XM_015291402, XM_015291426, XM_015291427, XM_015291480, XM_015291525, XM_015291572, XM_015291594, XM_015291623, XM_015291624, XM_015291625,
XM_015291638, XM_015291647, XM_015291650, XM_015291651, XM_015291652, XM_015291653, XM_015291654, XM_015291656, XM_015291658, XM_015291659, XM_015291661, XM_015291664, XM_015291670, XM_015291675, XM_015291688, XM_015291689, XM_015291691, XM_015291708, XM_015291720, XM_015291737, XM_015291897, XM_015291907, XM_015291913, XM_015291930, XM_015291931,
XM_015291988, XM_015292001, XM_015292067, XM_015292124, XM_015292149, XM_015292150, XM_015292151, XM_015292152, XM_015292153, XM_015292157, XM_015292214, XM_015292223, XM_015292224, XM_015292227, XM_015292235, XM_015292237, XM_015292238, XM_015292240, XM_015292241, XM_015292274, XM_015292358, XM_015292359, XM_015292379, XM_015292386, XM_015292417,
XM_015292451, XM_015292484, XM_015292485, XM_015292486, XM_015292487, XM_015292489, XM_015292490, XM_015292547, XM_015292584, XM_015292585, XM_015292586, XM_015292588, XM_015292729, XM_015292730, XM_015292740, XM_015292861, XM_015292862, XM_015292931, XM_015292954, XM_015292963, XM_015292964, XM_015293014, XM_015293048, XM_015293049, XM_015293051,
XM_015293158, XM_015293289, XM_015293332, XM_015293337, XM_015293355, XM_015293356, XM_015293357, XM_015293358, XM_015293360, XM_015293371, XM_015293418, XM_015293455, XM_015293464, XM_015293465, XM_015293581, XM_015293582, XM_015293586, XM_015293588, XM_015293589, XM_015293590, XM_015293603, XM_015293618, XM_015293637, XM_015293737, XM_015293738,
XM_015293739, XM_015293823, XM_015293830, XM_015293831, XM_015293832, XM_015293882, XM_015293884, XM_015293885, XM_015293918, XM_015293930, XM_015293968, XM_015294018, XM_015294037, XM_015294047, XM_015294096, XM_015294271, XM_015294274, XM_015294275, XM_015294276, XM_015294299, XM_015294302, XM_015294320, XM_015294322, XM_015294324, XM_015294568,
XM_015294569, XM_015294578, XM_015294589, XM_015294593, XM_015294594, XM_015294595, XM_015294830, XM_015294832, XM_015295215, XM_015295220, XM_015295253, XM_015295360, XM_015295361, XM_015295365, XM_015295366, XM_015295367, XM_015295378, XM_015295412, XM_015295414, XM_015295415, XM_015295567, XM_015295614, XM_015295662, XM_015295787, XM_015295800,
XM_015295808, XM_015295814, XM_015295822, XM_015295825, XM_015296004, XM_015296153, XM_015296167, XM_015296168, XM_015296170, XM_015296171, XM_015296172, XM_015296173, XM_015296176, XM_015296177, XM_015296178, XM_015296180, XM_015296182, XM_015296183, XM_015296185, XM_015296226, XM_015296227, XM_015296236, XM_015296417, XM_015296545, XM_015296546,
XM_015296683, XM_015296684, XM_015296685, XM_015296719, XM_015296731, XM_015296783, XM_015296784, XM_015296785, XM_015296786, XM_015296788, XM_015296828, XM_015296829, XM_015296867, XM_015297008, XM_015297011, XM_015297029, XM_015297107, XM_015297292, XM_015297325, XM_015297496, XM_015297521, XM_015297522, XM_015297523, XM_015297573, XM_015297802,
XM_015297810, XM_015297811, XM_015297859, XM_015298397, XM_015298528, XM_015298532, XM_015298535, XM_015298548, XM_015298556, XM_015298560, XM_015298564, XM_015298573, XM_015298594, XM_015298603, XM_015298609, XM_015298613, XM_015298618, XM_015298628, XM_015298934, XM_015298990, XM_015299146, XM_015299659, XM_015299993, XM_015299996, XM_015300003,
XM_015300017, XM_015300022, XM_015300112, XM_015300258, XM_015300259, XM_015300386, XM_015300449, XM_015300462, XM_015300463, XM_015300825, XM_015301418, XM_015301833, XM_015301839, XM_015301861, XM_015302242, XM_015302540, XM_413970, XM_414379, XM_414573, XM_415036, XM_415450, XM_415943, XM_416715, XM_416924, XM_416971,
XM_417204, XM_417330, XM_417333, XM_417344, XM_417378, XM_417690, XM_418324, XM_418870, XM_419507, XM_419527, XM_419698, XM_419832, XM_420249, XM_420471, XM_420736, XM_421228, XM_422021, XM_422361, XM_422601, XM_423809, XM_425162, XM_425704, XM_426190, XM_426268, XM_426667
